PMC9975668-ccr-22-2060 Supplementary Table S7 suppts7.xlsx-Mapping UP-Unnamed 1
Homo sapiens, Enrichr library Rummagene signatures

Study: PMC9975668
Set type: gene sets mined from supplementary tables of open-access papers
Resource: https://rummagene.com/

Labelled up (172):
MACROH2A1, NDUFS2, QSOX1, TLN2, CD81, RSU1, ANXA3, STOM, MAN1B1, AGO2, MAGT1, CLEC3B, SPTB, CSRP1, VPS39, JCHAIN, C8A, ADD1, NCAM2, ODR4, STT3B, GALNT7, SLC4A1, CYBC1, NOMO1,
APOH, PCOLCE, CAVIN3, ECM1, ERLIN1, NOMO3, TOLLIP, VTN, DSP, LEMD2, CNN1, ISLR, ZG16B, TAGLN, NDUFB9, SNTB2, PAXX, PIK3C3, PIGR, DPEP1, ABR, SLC16A1, C4BPA, STRN, TOMM40,
C2, LTF, COL16A1, C1QA, SFRP4, MAN2C1, NOMO2, C1R, PRELP, MYH10, NDUFS8, SORBS2, MYLK, GFPT1, TIMP1, SPTA1, CSRP2, EDC4, NIBAN1, TRIP11, GNB4, MTCH2, CHD3, SLC35A2, ADD3,
GALNT1, FBLN2, ROCK1, PLG, LMF2, IGFBP7, MAP1LC3B2, PTGS1, ABHD12, SLC35F6, GNG12, LBP, PSAP, TMEM167A, MAN2A1, LYZ, COMMD10, CPXM2, GPHRB, TPM1, SOD3, CFHR2, MFGE8, GP1BA, PIP,
CFH, PLAT, NCKAP1, NDUFS7, TM9SF4, SCUBE2, MAP1LC3B, C8B, MFAP4, CC2D1A, SACM1L, PLGRKT, KDSR, PGM5, SF3A3, BGN, TIMP3, SUPT6H, HSD17B11, UBXN4, ZNF185, CFHR1, OAS2, HSPA12B, VWF,
TPM2, PDIA5, AZGP1, GPD2, MRPS34, VAC14, LTBP2, IFI35, DCN, SORBS3, DPT, ESYT2, EFEMP1, MYH11, HOOK3, SLC27A2, C5, NDUFAB1, APCS, FERMT2, LMOD1, CLASP1, ASPN, GNB2, MPC2,
LMNA, CD93, VPS26B, CORO1C, FHL1, HMGCS2, COL10A1, CRAT, FLII, SDCBP, C1QTNF3, GPHRA, EPB42, MYO1D, PLCB3, MUC1, EEF1A2, SFXN3, ARG1, TRIP10, ACSF2, CLU
